microRNA set: KB-1732A1.1
Species: Homo sapiens
Database: miEAA, NPInter precursor

microRNAs (1):
- hsa-mir-122
